# BL2604 (PPARGC1B)

Organism: Homo sapiens
Source: Harmonizome dataset NURSA Protein Complexes
Set type: protein complex
Association: protein-protein complex associations by identification of protein in complex recovered using IP-MS
Measurement: protein complex by immuno-precipitation followed by mass spectrometry

Genes (52):
HSPA6, SEPTIN8, EEF1A1, RBBP7, UBQLN1, HSPA8, SYNE1, HSPA5, TUBB4B, HNRNPA0, UBC, RBM15, HSPA1B, KARS1, TUBA1C, IGFBP3, ACTG1, HSPA1A, RAB38, C4B, TUBB6, BRIP1, GIT2, SMC3, HECTD3,
ARHGEF6, LMNA, TUBB, B4GALT5, ARHGEF7, HSPB1, CRBN, TUBA4A, GIT1, FLNA, DCAF4L2, HSPA2, EEA1, TUBB2A, VIM, TRAFD1, NFYA, MFAP4, ARHGEF2, SEPTIN10, TUBA3E, ZC3H18, PCBP1, WAC, PAK2,
NUMA1, WDR19
